Organism: Rattus norvegicus
Source: Alliance of Genome Resources disease annotations
Evidence codes: IEA electronic annotation

Associated genes (1):
- Ofd1 (Ofd1 centriole and centriolar satellite protein): implicated via orthology, IEA based on OFD1 (Hsa)

Disease: retinitis pigmentosa 23
A retinitis pigmentosa that has material basis in mutation in the OFD1 gene on chromosome Xp22.
Identifier: DOID:0110412
Synonyms: RP23
Parent terms: is a X-linked recessive disease; is a retinitis pigmentosa
